# S100A8

Organism: Homo sapiens
Source: Harmonizome dataset Pathway Commons Protein-Protein Interactions
Set type: interacting protein
Association: protein-protein associations from low-throughput or high-throughput protein-protein interaction data
Measurement: association by data aggregation

S100 calcium binding protein A8. The protein encoded by this gene is a member of the S100 family of proteins containing 2 EF-hand calcium-binding motifs. S100 proteins are localized in the cytoplasm and/or nucleus of a wide range of cells, and involved in the regulation of a number of cellular processes such as cell cycle progression and differentiation. S100 genes include at least 13 members which are located as a cluster on chromosome 1q21. This protein may function in the inhibition of casein kinase and as a cytokine. Altered expression of this protein is associated with the disease cystic fibrosis. [provided by RefSeq, Jul 2008] (NCBI Entrez Gene Database, 6279)

Genes (1316):
ESYT1, TBKBP1, SF3B1, MBNL1, PDCD6IP, CBL, PAFAH1B3, RO60, MKI67, PRKCSH, MCM2, SYNCRIP, MACROD1, MLEC, ATP2A2, BOLA2, MATR3, CHMP4B, PRKAB1, SERPINB13, IMMT, MAP3K3, ACACA, NQO1, PPM1B,
CTSA, GABARAP, NR2F6, RTRAF, VRK1, HNRNPD, NPEPPS, CLOCK, AZI2, PHB1, PPP6R3, LIMA1, HP1BP3, PPP1CC, FKBP4, SRSF6, ITCH, SRI, GOLGA7, CCT3, SAR1B, ECPAS, PPID, ACSM3, MYL4,
RBM14, ELAVL1, FERMT3, SQSTM1, TERF1, PIN1, TEX10, RPN2, HSD17B4, OGT, YES1, TNRC6B, GYG1, TUFM, HMGB3, WIZ, UBA52, NME2, NGEF, SEPTIN7, PRPF6, RAB5C, TOMM34, PMVK, SKA3,
PPP2R1B, QPCT, PRPF38B, MIDEAS, RPN1, COXFA4, ACTA1, SF3A1, AAK1, NAP1L1, PSMA4, ACADM, UTP18, VPS35, EIF3A, RANBP1, RPL12, RUVBL1, GCN1, SLC25A13, MRPL43, H1-4, ARF1, HNRNPA1L2, NDUFS2,
WDR45B, BRCA1, HSP90AB1, CPSF7, TIMM50, RBMXL1, CTSB, PFKL, HSPE1, RPS26, ARF5, IGHG2, ZNF335, SF1, VPS13D, DLST, MRPL17, LDHB, DSP, MARS1, ITSN2, RPS6KA1, HP, PFDN2, MAP4,
SSRP1, SDHA, STK10, CCT5, PSMA3, ALDOA, RCN2, TFCP2, SPTAN1, ANXA4, PPIA, ANP32A, COPA, NFKBIB, SNRPD3, SAMHD1, LRIF1, SUB1, RPS27, H2AJ, CFL1, VDAC2, RUVBL2, GEMIN4, ATXN2L,
HSPA1L, ACTG1, FLG2, STOM, MCCC2, MAPK8, RIF1, SRP14, KRT24, EWSR1, TERF2IP, NFATC2, PARP1, VTA1, RPS16, ANKRD17, SNU13, SKIC2, TUBB4B, CAD, EIF3E, ZNF462, ARCN1, CDK3, CHGB,
SMARCA4, KRT78, NUMA1, VCL, SF3B3, PKM, WWP2, YBEY, COPE, DDX1, ARL2, NUDT1, TBC1D2B, PGAM2, COASY, DECR1, AGL, HNRNPDL, USP34, KRT14, ACTN1, SAP130, UBC, JUP, F7,
GSN, EIF3M, PRKDC, FLNC, IKBKE, NXF1, TOP2A, TBC1D15, RPSA, TFAP4, YTHDF2, MAPRE1, H1-2, NBR1, EPS15L1, SDCBP, H2BC15, DHX57, TMED9, UCK2, CDK1, IPO5, H1-5, ALDH3A2, HIP1R,
MCM6, HNRNPAB, ITGB1, HIP1, PPP1CB, RPS6KA4, GTF2B, NTPCR, BAG2, GRWD1, WDR36, PGAM5, PPP2CB, TENM3, KRT4, YEATS2, RSL1D1, KRT3, RPA1, ILF2, TRIM21, FLCN, RPL36AL, KPNA4, TXN,
AHCYL2, FASN, SEC31A, USP9X, HSPA4, MYL6, EIF2S1, TMED10, DCAF1, COPB2, RPL35, RDX, CTSH, XRCC5, MRTO4, PTPN23, MTREX, R3HCC1, MCM5, NDUFA2, FAM151B, LRRK1, LGALS1, FNTA, ACO2,
DLD, AIMP2, EEF1E1, SLIRP, WDR5, HSPB1, ZBTB7B, PSMC3, SND1, NFIA, SCAP, PTK2B, SNRPA1, PPL, IQGAP1, CLTC, DKC1, DHX16, TP53, DCXR, MYO18A, PSMA2, LDHA, TFCP2L1, MYH10,
RPL32, TNK1, CRKL, EEF2, MKLN1, ATP5ME, TIAL1, SERPINB5, RBBP6, VTN, TMED1, DNMT1, POLR2A, ESD, SIK2, HSPH1, RPL28, SUPT16H, SRPK1, RPS20, FLII, ACAT1, PRKCA, WDR77, EEF1G,
INO80E, HADHB, CCT6A, GSK3B, PPP2R1A, DDB1, FAM120A, NCAPD3, APRT, TANK, CAVIN1, RTCB, GEMIN5, NASP, TECR, TARDBP, GPC6, HBE1, CSNK2B, RPL23, DSG1, LMNB1, MCCC1, DDX3X, MTHFD1,
RAB7A, TUBGCP3, KRT6A, PDCD6, KRT15, AURKB, NDUFS3, PSMD1, ACTR2, DNAJB1, RPL27, PIGK, TNPO1, H2BC21, DGAT2L7P, GALK1, AMPD1, EMD, HRNR, RPL8, PHB2, GRPEL1, CDKN1A, IARS1, PSMC5,
CDC37, EIF4A3, RPL22, STAU1, CAPZA1, SMARCC2, EPDR1, SERPINB4, C18orf32, EXOSC10, JUN, AHNAK, POLR2H, LONP1, SMC4, SARS2, MAP1A, UBASH3B, APOBEC3B, CCT4, RPL24, MYO1C, RPL6, DSC2, EIF3I,
MSH2, DNAJC10, MAPKAPK2, RPL13A, RAB17, ALDOC, TRIM28, RPS11, PSMB6, WDR11, AKAP8, IGSF21, PSMD3, PPA1, PSD4, RPS7, TRAP1, RAB35, SERPINB3, HSP90AA2P, TRIM11, HEATR1, LSM3, AP2A1, HPF1,
RPL18A, SDHB, CHLSN, HK2, DBN1, PDCD11, ETF1, CDK2, KPNB1, GABARAPL1, TLN1, FUS, DMWD, KRT10, EEF1A1, PLS3, CARM1, TRMT2A, YBX1, GSK3A, SNRPD2, ERLIN1, GYS1, PSMC4, TTF2,
EIF5A, TMPO, PCM1, AGO1, RPS18, FUBP3, HNRNPA2B1, DDX42, DDX5, TGM1, RRBP1, HUWE1, ITGA4, PRDM16, USP11, VCAM1, RPS15A, MYH11, DNTTIP1, PCBP2, PSMA1, KRT77, RBM39, H3-4, RANBP6,
C1QBP, RPS2, ACTR3, DDA1, EXOSC9, SRRM1, RPL18, CABIN1, MBD2, PKNOX1, SRRT, SFN, KRT18, PC, VASP, HDAC1, DDX27, EME1, PSMC1, HMGB2, RPL38, ALDH2, RPL29, LGMN, SEC23A,
MYL12B, SLC25A3, SLX4, RPS27L, DARS1, SKA2, COPB1, PFKP, PFN2, MOB1A, POLR1C, CALML5, PSMB5, STK4, DDX17, TPR, CSNK2A2, RPL37A, FLNA, PRPF19, KRT31, ECH1, CLTCL1, UBAP2L, LETM2,
TMED7, NUP210, CLIC1, EZR, PPIL1, FAF1, NDUFS1, TNIK, KRT84, HNRNPA3, S100A9, RPL14, SIRT7, UBR5, PLEC, RPS4X, DNAJC7, SET, PCCB, NQO2, H2AC4, HNRNPR, MDN1, SRP9, ATG3,
TRIP12, PRSS1, RRP1B, LARP4B, KRT2, TYMS, PRKAA1, GNAI3, HSPA7, EIF5A2, ATAD3A, RPL17, SEC24A, ZC3HAV1, RPL36, TAGLN2, ATG4B, MOV10, IGF2BP1, COPS5, HNRNPH3, KRT5, FER, WWP1, DSC1,
SSR4, MCM7, FABP5, APP, CTCF, NUP153, CHD4, BCAP31, AHCY, UBE2O, ANXA7, RPL35A, HSPA5, RPL10A, OBSL1, SYK, CAMK2D, DDX54, DDX3Y, RBM34, PPP4C, KPNA2, KBTBD6, PGK1, NCOA7,
NACA, BRD7, MRE11, PTPRA, TICAM2, FNIP1, EBNA1BP2, CYP4Z2P, ZNF16, PRDX2, YWHAG, PICALM, PFN1, EIF3G, PTGES3, PSMD9, TCERG1, AIMP1, NPM1, PLOD1, HNRNPF, EIF3K, RBM4, PKP1, RPL7A,
YWHAH, MAMDC2, SGO2, MAGED1, NONO, KRT76, NR2F1, TAF15, SP1, KYAT3, BYSL, MDC1, GNL3, CAMK2G, UBP1, LYPLA2, NUP88, RPS19, RPS12, EIF3H, UNC119, TUBB2B, ANK2, AKR7A2, SNRPE,
PDIA4, HSPA6, TSNAX, EIF4H, RPS14, H4C6, IGHA1, FLG, PARP2, PLOD3, SMURF2, POF1B, PHF5A, FTSJ1, CANX, HSP90B1, EIF3CL, RPS10, SNRNP70, U2AF2, H2BC13, GAK, SERPINB2, RPL19, S100A7,
SLC25A4, ABCE1, SCRIB, INPPL1, ACOX1, LYAR, ARNT, RBMX, ATP5F1B, PSMC6, DDR1, PRDX1, TFAM, STMN1, SRSF2, ALDH9A1, GSTP1, HNRNPU, DDOST, ANXA2, RBMXL2, TCEAL1, SLX1B, PRKAG2, ANXA1,
CAMKK2, MYL6B, ABCD3, LRRC59, ACP1, PCMT1, CHMP2A, FKBP10, ARFGEF2, KRT32, EIF3B, DAP3, CCT7, PABPC1, NEK9, PDIA6, MRPL12, ZZZ3, HNRNPC, GRB2, PRPF8, PHLPP1, HADHA, RPS6KA6, GNB1L,
CTSD, DLAT, CDSN, P4HA2, CAPRIN1, LSM2, VCP, KHDRBS1, KTN1, SSB, IMPDH2, KPNA1, EIF4A1, STBD1, TCP1, SMN2, DYNLL1, TUBB2A, KARS1, EIF4G1, RPL27A, COPG1, KRT17, PIP, DNM2,
H1-3, EIF3D, PRKCD, RANBP2, SURF4, XRCC6, MRPS23, DYNC1H1, TIA1, TMED2, MTHFD1L, AIFM1, MRPS35, HBB, CTBP1, QARS, MARK4, XPO5, PRKAB2, UQCRC2, PPT1, PCBP1, DNAJC13, PTBP1, MRPS28,
ENO1, UBTF, DNAJB6, RPL5, CACYBP, PSMD6, PPP2CA, TIMM44, GDF9, RAD50, HNRNPH2, KRT80, RBBP7, DDX18, RPL21, PSMC2, TTLL12, CNOT1, EHMT2, SIN3B, ERCC4, NUP155, CKAP5, SRM, AHCYL1,
PSMD2, UPF1, IGKV1-5, MYBBP1A, SPR, RAB1A, SUGP2, RPTN, CEACAM3, APOE, EHMT1, KEAP1, OAT, NUP214, NSMAF, PIK3R2, RPS17, PAICS, MEMO1, RPS3, PSMD11, TUBA1C, CHCHD3, EFTUD2, MRPS22,
RPL3, EPPK1, ZHX3, GTF2I, CAPNS1, KRT16, NSUN2, ERG28, VDAC1, XPO1, EEF1B2, MAPK14, UHRF2, RCBTB1, YWHAE, PSMB1, HBA2, CYP2C8, PRPF39, STK3, PSMD4, NAPA, ZYX, PELP1, RBM25,
CSNK1A1, KLC2, RBM7, HSPA8, USP46, ATP5PO, CDC42, PKN1, IGF2BP3, AP2B1, POLR1A, RPS13, PUF60, RBBP4, DHX15, EEF1D, USP12, CSNK2A1, KHSRP, PRPF3, HDAC6, RPL23A, HNRNPK, RALY, DAZAP1,
ZNF512B, FBL, PTPN11, LARS1, ATP5F1A, FARSB, PSMB2, PAXIP1, BCLAF1, DDX6, KRT19, STIP1, SNRPC, USF2, DDX21, PIM1, DYNC1LI2, AGO2, RPS24, GTPBP4, PSME3, MTCL3, PSMB3, MARK3, PAGR1,
UBE2M, PHGDH, SFPQ, KRT13, U2SURP, DRG1, ANKHD1, SNRPB, CNBP, PI4KA, CD2AP, XRN2, PLK1, SRSF3, NAT10, HNRNPA0, ARID2, SNX3, YBX3, RAB33B, KPNA3, NUDC, CUL3, MYO1B, NUP50,
TUBB6, NUP93, TP53BP1, TFRC, BTAF1, MCM3, CKAP4, SKA1, NIF3L1, RPL13, NUAK1, TFG, NME1, STRAP, AGFG1, GPC4, CALCOCO2, PYCR1, NUFIP2, PDHA1, KDM1A, NCCRP1, PES1, HCFC2, RAN,
AP2S1, TOPBP1, RPS29, TNK2, MVP, KIDINS220, SLC2A1, DHX9, TF, PNP, ZRANB2, PUM1, MAPK1, UBR4, DYNC1I2, MACF1, WDR48, CUL1, RANGAP1, EEF1A2, SNRPG, RAP1B, HNRNPH1, CIRBP, RPS21,
THEM6, MAPRE2, PDCD10, SMAD6, NAV3, ANP32B, PDPK1, SMARCB1, S100A16, CHRAC1, RPLP2, DOK1, RPS6, GAPDH, SDF2, NOP56, RPL15, ULK3, EPRS1, POLE2, SRSF1, TUBA1A, EIF3L, IGF2BP2, EIF4E,
USP7, IPO7, FUBP1, GART, PPP1CA, ESRRA, PCCA, PRRC2C, RPS9, KRT9, LRPPRC, VAMP8, ALDH18A1, EGFR, PCNA, MYL12A, DDX20, ASAH1, SERTAD4, TBK1, MRPL19, HSPA1B, CTPS1, MDM2, HPRT1,
CCT8, MAGI1, ERRFI1, TSLIG3A, FAM91A1, CCAR1, MCM4, ASPRV1, GOLGB1, DDX39B, PRKAA2, ESR1, TOP2B, TUBA4A, RPS25, CHCHD2, AK2, ACTC1, SF3B4, YWHAB, CMAS, SMARCE1, NCF2, SLC25A5, THRAP3,
RBM3, ATP5F1C, ASNS, KRT85, RAB15, FLNB, KIF2C, PSMA5, PSMB4, TMEM160, NAA15, DIMT1, VARS1, SGPL1, RFC4, YWHAZ, AGO3, LGALS7B, PRMT5, MELK, IFT54, ACTA2, NR2F2, FTSJ3, APEX1,
NDUFA5, DCD, GLRX3, RPS8, CCT2, PABPC4, ZCCHC8, CAT, SHC1, PWP1, PRPH, KRT81, RPL10L, YTHDC2, AP2M1, PRMT1, TTC9C, TRA2A, CALML3, EDC4, HBG2, PPIH, RPL30, LYPLA1, RPLP0,
MRPS27, ATP5MG, SNRPD1, CLTA, KRT1, HNRNPL, ARG1, SLX4IP, SRSF5, PRPF40A, SRSF9, GEMIN6, AURKA, LAMB2, HSP90AA1, PRDX4, MIF, BAG3, PGGT1B, TIMM17B, MDH2, KRT75, RPS5, SNRNP200, ARPC4,
MAP3K11, SRSF7, NAA38, CDCA4, CAPN1, HNRNPM, PCBD1, RPL4, ACTB, SSBP1, RPS3A, ALYREF, HBZ, NOP2, PRKCI, RRP12, EIF3C, TERF2, RPL11, EIF4G2, ACTN4, PSMD13, WBP2, TSR1, PPP2R2B,
GABARAPL2, HACD3, RPL26, ARHGEF5, RAB39A, SP3, MSN, DIAPH1, MSH6, SF3B2, RPS28, ITGA5, CKB, ASB3, IDH3A, CBR3, UBB, SKIC3, PKN2, DHX30, PSMD12, LGALS3BP, BMP2K, PPP2R3A, FSCN1,
SART3, POT1, PSMA7, POLDIP2, H1-10, SUPT4H1, RPL7, RACK1, TUBA1B, FBXO22, ATG7, MARK2, TOP1, SIK3, KRT6C, SUMO2, RAC2, PRKACA, SPTBN1, TGM3, DYNC1LI1, KRT33B, IDS, UBL5, RPL31,
CDK4, CDC5L, IGHM, KRT7, NUDT21, HMGA1, RPS6KA3, ERH, TARS1, PRKAG1, NUP205, ZBTB7A, LMNA, NEDD4, STON2, KRT8, SMARCA5, ACTBL2, HNRNPUL1, WDR18, HSD17B10, BUB3, SUCLG2, SEC24C, YARS1,
CPSF6, CSE1L, SERPINA1, BLVRB, TUBB, H2AX, RAVER1, RARS1, SEC24B, CBX3, LARP1, SKIC8, YAE1, ALB, PRDX6, HCFC1, GPRC5A, CALR, LYZ, GSTK1, IRS4, HNRNPA1, RANBP9, PTPN12, RPS23,
EIF4EBP3, THYN1, CALM1, RAB10, HSPD1, BECN1, MAP7, IGLC1, IGHG1, S100A11, STAT5B, LSM12, RECQL4, NIPSNAP2, PRDX3, G3BP1, CAND1, BCKDHA, GANAB, GFAP, IRAK1, ARID1A, SERBP1, ENO2, QKI,
BRIX1, HDAC2, CAMK1D, SEC61B, HBG1, IGF2R, POLR2C, HMGB1, KRT82, CAPZB, ILF3, KRT6B, ACACB, RPL10, EIF3F, ADAMTSL4, VIM, GP1BB, PSMA6, DUT, IST1, PDIA3, NIPSNAP1, MAP1B, SNRPF,
YWHAQ, NUCLEOLIN, TUBB1, PABPN1, RCC2, HSPA9, RPLP1, RPL36A, CSTB, MTA3, ERCC1, GTF3C3, NFIC, MACROH2A1, MYH9, MUS81

Link: http://www.ncbi.nlm.nih.gov/gene/6279
